Organism: Homo sapiens
Source: Probes & Drugs

Targets (5):
- SCN1A (sodium voltage-gated channel alpha subunit 1): biochemical pActivity 7.28; cellular pActivity 7.28
- SCN2A (sodium voltage-gated channel alpha subunit 2): biochemical pActivity 7.85; cellular pActivity 7.85
- SCN5A (sodium voltage-gated channel alpha subunit 5): biochemical pActivity 6.58; cellular pActivity 6.58
- SCN8A (sodium voltage-gated channel alpha subunit 8): biochemical pActivity 6.72; cellular pActivity 6.72
- SCN9A (sodium voltage-gated channel alpha subunit 9): biochemical pActivity 8.0; cellular pActivity 8.4

Compound: PD191576
